Organism: Sus scrofa
Source: Gene Ontology annotations
Aspect: molecular function
Evidence codes: IBA biological aspect of ancestor; IEA electronic annotation

Genes annotated directly (2):
- CPS1: contributes to, IBA | enables, IEA
- CAD (carbamoyl-phosphate synthetase 2, aspartate transcarbamylase, and dihydroorotase): contributes to, IBA | enables, IEA

GO term: carbamoyl-phosphate synthase (glutamine-hydrolyzing) activity
Catalysis of the reaction: hydrogencarbonate + L-glutamine + 2 ATP + H2O = carbamoyl phosphate + L-glutamate + 2 ADP + phosphate + 2 H+.
Identifier: GO:0004088
Synonyms: carbamoyl phosphate synthase (glutamine-hydrolyzing) activity
Parent terms: is a carbon-nitrogen ligase activity, with glutamine as amido-N-donor
